# Signaling: small GTPase: Ras

Organism: Caenorhabditis elegans
Source: WormCat

Genes (39):
- ark-1 (Ack-related non-receptor tyrosine kinase)
- D1081.4 (GTP-binding protein)
- F08G12.1 (Rab-like protein 6)
- F09F7.5 (CRIB domain-containing protein)
- fli-1 (Protein flightless-1 homolog)
- gap-1 (C2 domain-containing protein;GTPase Activating Protein family;Ras GTPase-activating protein gap-1)
- gap-2 (Ras GTPase-activating protein gap-2)
- gap-3 (Ras-GAP domain-containing protein;SH2 domain-containing protein)
- gtbp-1 (Ras GTPase-activating protein-binding protein gtbp-1)
- K05B2.2 (RAB6-interacting golgin;Ras-associating domain-containing protein)
- kbrl-1 (NF-kappa-B inhibitor-interacting Ras-like protein)
- ksr-1 (Kinase suppressor of Ras A)
- ksr-2 (Kinase suppressor of Ras B)
- let-60 (Ras protein let-60)
- mig-10 (Abnormal cell migration protein 10)
- miro-1 (Mitochondrial Rho GTPase 1)
- R05G6.10 (Ras-GEF domain-containing family member 1B;Ras-GEF domain-containing protein)
- rabr-2 (Ras-related protein Rab-44)
- rabr-3 (Ras-related protein Rab-2A)
- raga-1 (GTP-binding protein)
- ragc-1 (Ras-related GTP-binding protein C)
- ral-1 (small monomeric GTPase)
- rap-1 (Ras-related protein Rap-1)
- rap-2 (small monomeric GTPase)
- rap-3 (RAP homolog (vertebrate Rap GTPase family))
- ras-1 (R-RAS related)
- ras-2 (R-RAS related)
- rgef-1 (Ras guanyl-releasing protein 3)
- rme-6 (Receptor-mediated endocytosis protein 6)
- rsef-1 (Ras and EF-hand domain-containing protein homolog)
- rsf-1 (Ras association domain-containing protein 1 homolog)
- soc-2 (Leucine-rich repeat protein soc-2)
- sos-1 (Son of sevenless homolog)
- ssr-2 (Sperm-Specific family, class R)
- T26C12.3 (RING-type domain-containing protein)
- tbc-11 (Rab GTPase-activating protein tbc-11)
- unc-115 (Actin-binding lim zn-finger protein limatin involved in axon guidance)
- Y116A8C.10 (Rab-like protein 3)
- Y71F9AR.2 (small monomeric GTPase)
